# CHiP ASH2L-23239880 (part 2 of 2)

Organism: Mus musculus
Source: Enrichr library ESCAPE
Set type: gene sets from embryonic stem cell studies: binding targets, perturbation responses, interactions and screen hits
Resource: http://www.maayanlab.net/ESCAPE/

Genes, continued:
Itgb1, Aard, Rpp30, Pgpep1, Fbxo46, Pcdhga1, D6Ertd474e, Epha3, Tlcd1, Svil, Prpf18, Nhp2, Dok5, Bmal1, AI118078, Phf21b, Zfp184, Wasl, Smpd2, Sdhaf1, Man2c1, Mir290a, 5430405H02Rik, AI314831, Pgrmc2,
4933427E11Rik, Ttll1, Tmem229a, BC003331, Tmem242, Pitpnc1, Chek2, Kctd4, Nop10, St3gal6, Rab3ip, Ints14, Eif2s3x, Sh3bp5l, Pbp2, Mzt2, 1110059G10Rik, Hibadh, Upf2, Plekhg1, Tmem51os1, Tspan9, Mturn, Pomc, Cmklr1,
Tnfrsf13c, Zfp873, Stpg2, Hmg20a, Iftap, Cecr2, Lgals8, AI427809, Zfhx3, Slc37a1, 4930447C04Rik, 4930503L19Rik, Sema6c, Zfp113, Nf2, Pdlim5, Ufc1, Fkbp1a, Mrpl14, Plekha5, S1pr2, Pclaf, Rad17, Ptpn14, Chmp4b,
Gm5523, Adamtsl1, Dusp14, Hebp2, Ubtd1, Cog2, Carhsp1, Snhg6, BC017612, Pes1, Chordc1, Arhgap18, Eif4e, Smndc1, Cenpa, Ldb1, Zfp974, Ap3s2, Asl, Ric3, Rplp2, Mcph1, Slc47a1, Mmrn2, Pde8a,
Zmynd8, Apod, Ism1, Gtf3c2, Clta, Gja4, Pif1, Ddx52, Sh3pxd2a, Apoo-ps, Tspyl2, Yars1, Ppp1r37, Mir148a, Tnpo1, Snapc3, Cryz, Tmem51, Trmt1l, Ncoa4, Atmin, Kcnq3, Nsun3, Unc5b, Iffo1,
Clock, Pum3, Tha1, D10627, Borcs6, Phrf1, Ccna1, Them7, Uggt1, Zmpste24, Kif13b, Zfp583, Resf1, Rassf6, Fkbp14, Pygo2, Ccp110, Kifbp, Bet1, Ndfip1, Cenpe, Ptpn13, Foxn3, Ehd3, Ndufb11,
Fbxo36, Prpf38a, Ctla4, Mlf2, 9130401M01Rik, Cachd1, Psmd1, Rb1cc1, Psd4, Klf5, Naa10, Grk2, Mccc1, Nipsnap1, Yipf6, Mllt6, Bnip2, Nipa1, Pgm2l1, Slc9a9, Polm, Hemk2, Blnk, Slc10a7, Zbtb2,
Sgk1, Slc38a2, Nr5a2, 41155, Sh2d1a, Rps18, Spry2, Slc35b4, Vps13b, Prdm2, Atg5, Nup43, Camkmt, Galnt10, Capzb, Rhou, Runx3, Slc25a1, Alg14, Clspn, Dapl1, Grhl2, Cbx4, Rapgef2, Cops4,
Trmt10a, Fbxo3, Pim1, Grwd1, Ptk2b, Nol11, Tjp2, Macroh2a1, Tapbpl, Zfp954, Tmem42, Zfp764, Lekr1, Clmp, Wdr12, Ptk7, Inha, Fam149b, Ulk4, Maff, Glyctk, Mrps33, Pak1ip1, Mga, Wdr11,
Yes1, Asap2, Zfp933, Csrnp1, Zdhhc13, Ercc6l, Ssh1, Mta3, Ier3ip1, Naa35, Vangl2, Mir205, Slc43a1, Ccdc136, Spsb2, Atad5, Akr1e1, Mir291b, Pfdn6, Fbxo8, Lef1, Taf3, Zfp354a, Pdxdc1, Spred2,
Prkaa1, Nup210l, Gcsh, Map4k1, Ago2, Thap11, Jag1, Zfp160, Fez1, Lzts1, D1Pas1, Khdc3, Kdm3a, Rpe65, Rps16, Tcl1b2, Pkp4, Serinc3, Kdm6a, Chd7, Adh5, Tars2, Gm5129, Ptch1, Zfp759, Nfat5,
Sec61g, Mtx2, Ccpg1, Tapt1, Kifc3, Cox7a2l, BC052040, Atp2a2, Larp4, Mir763, Tle4, G2e3, Cr1l, Entrep2, Eif3g, Rnf111, Tor3a, Or4d11, Lhpp, Ighmbp2, D630039A03Rik, Usp19, Gstt2, Spry4, Pole3,
Xab2, 1600014C10Rik, Aldh1l1, Bend3, Lrig1, Stac, Fdxr, Abcd3, Map1b, Utf1, Nedd9, Mmp25, Fam114a2, Exo1, Zfp263, Snupn, Afg2a, Ube2d2a, Klrb1b, Elavl4, Cop1, Ccdc124, Leprot, Prps1, Dcaf12,
Srrm4os, Gpx5, Golga4, Klhdc10, Gsk3b, Snf8, Plxnb2, Rwdd1, Zscan26, Rpl36, Ascc2, Fbxl21, Mtap, Cripto, BC039771, Vmn2r87, Spc25, P4ha1, Etl4, Lsm6, Hk1, Tril, Fgfbp1, Gm5627, Flt1,
Bcas2, Mir218-2, Gtf2a1l, Tex21, Spesp1, Asb4, Hipk1, Klf3, Golph3l, Rab11a, Slc25a4, Ifi47, Cd55, Cep83, Vps33a, Irf2bpl, Slc25a22, Fzd2, Adam12, Inip, Map3k14, Calu, Dennd10, Itm2b, Rnf20,
Actn1, Rhebl1, Psmd6, Ccng2, Zfp516, Usp44, Asnsd1, Smc1a, Pik3cb, Atp10a, Ppp1r9a, Hells, Manea, Abcb4, Sgms2, Harbi1, Cyb561d2, Gtf2f2, Parp1, Timp3, Rnd3, Dzip1l, Fam162a, D130017N08Rik, Cnpy1,
Olfml3, Thap7, Spmip5, Rtn4, Ccnt1, Dynlrb1, Uvrag, Tmem151b, Cox6a1, Lmo7, Mrpl37, Laptm4a, Anapc13, Ebf1, Slx4, Nostrin, Stard7, Shld1, Ubox5, H3f3a, Gbx1, Mrm3, Ssc5d, Reep3, Slc35f4,
Adk, Btf3l4, Hspa4, Meox1, Chchd2, Mrpl35, Letm2, Psme4, Arhgef7, Rpl27a, Syndig1, Matcap2, Ankrd35, Fbxl19, Hesx1, Smarcal1, Cbx5, Il1b, Prpf40a, Gfm1, Syt4, Gprc5a, Plcb4, Abhd10, Sptbn1,
Kcnn2, Esr2, Parp4, Spic, Daglb, Akr1a1, Vcf1, Rrm2, Ednra, Atl1, SIP1, Nsl1, Mfap1a, Ggnbp1, Prmt8, Tspan33, Lrmda, Thnsl1, Ror2, Aars2, Gss, Dnmbp, Wdr62, Matcap1, Rell1,
Ranbp17, Phaf1, Gm6994, Rerg, Nuak2, Aunip, Uros, Tbrg3, Shisa4, Cers3, Tmprss5, Iqgap1, Baiap2, Insm1, Lama5, Col18a1, Mrpl42, Ackr1, Zbtb45, Luzp1, Tia1, Cep135, Xrn2, Cdk2, Fzd10,
Hsd17b12, Rpl36a, Slc25a30, Tspyl1, Zc3h12a, Skic8, Ephb3, Tacstd2, 1700003H04Rik, Katnal1, Zfp934, Zfp738, Stam, Ntmt1, Sfxn3, Rint1, Nfu1, Kat8, Anapc1, Col14a1, Sec22a, Cdk3, Ccdc33, Miga2, Wdr76,
Riok2, Wscd1, Mtus1, Bltp3a, Svip, Drc1, Sec11c, Farsb, Akap7, Atl2, Tom1l2, Entrep1, Tmem185b, Riok1, Got1, Cttnbp2nl, Leprotl1, Erp27, Fbxo24, Mreg, Ybx3, AW146154, Spata17, Nptx1, Trub1,
Rad9b, Sgtb, Ap3m2, Glis3, Tmem106c, Pde4dip, Gap43, Nfatc3, Rtkn, Uck2, Nusap1, Arap3, Cd300a, Zc4h2, Pdgfc, Cenpw, Rptor, Ptprk, Fer, Npl, Pom121l2, Creb3l2, Myo1e, Mtpap, Wdr13,
Anapc15, Carm1, Arhgap23, Med16, Rps4x, Zwint, Bnc2, Rangrf, Nek4, Ostc, Plaa, Cxcl17, 2900005J15Rik, Rtn4ip1, Selenok, Zdhhc6, Kitl, Tnfaip6, Wwc1, Tcerg1l, Psmd2, Hyal2, Hmcn1, Crygn, Vegfc,
Eif2b2, Lmbr1l, Pygo1, Hnrnpa0, Sipa1l2, Ppp2r5c, Tcof1, Mrps15, Celsr3, Dnm2, Glrx2, Dusp4, Lnx2, Uqcrh, Trim56, Zfp760, Rps5, Nfkbia, Glp1r, Aftph, Nup205, 1700001O22Rik, Cfap119, Dcp1a, Psmb6,
Stx16, Abcd1, Trappc2b, Arid5b, Cd96, Dhx15, Sf3a3, Slc32a1, Mir760, Mir190a, Arf3, Tsku, Ddx55, Gpr37l1, Nup35, Luc7l, Dct, Eloc, Gm4925, Lrrc51, Nol7, Actr6, Dock9, Fbxw9, Mtg1,
Id4, Cyfip1, Eef1akmt2, Pgap2, Pih1d2, Klhl12, Rpl3l, Ift70a2, Hsd17b10, Cops8, Klf13, Rnf135, Abraxas2, 4933421I07Rik, Emc2, 4930404I05Rik, Prss8, Ccdc158, Emb, Rapgefl1, Stk40, Stag1, Gprc5c, Alpl, Prdm1,
Ntng2, Vamp8, Borcs7, Gramd2b, Eddm13, Nsfl1c, Zbtb41, Ripply1, Rbpms, Dhx9, Ikzf5, Usp53, Epb41l4a, Kcnj8, Syngr2, Htatsf1, Kis2, Tfcp2l1, Magee2, Snora24, Tob2, Tbcd, Ephx2, Tomm5, Med23,
Ccdc66, Tnip3, Ndc80, Dtwd1, Rps15, Ankrd48, Gjc1, Actr1b, Lamtor4, Ampd3, Dph6, Etfa, Sorl1, Tbca, Ptgdr, Stt3b, Rtkn2, Rbpj, Tnk2, Pcdhb1, Map4k3, Gdi2, Golm1, Pars2, Twist1,
Tiprl, Mog, Ago3, Srsf11, Ddx28, Tomm34, Klc2, Trim35, Tango6, Tspan5, Api5, Sp3, Phospho2, Matn2, Sco1, Kit, Klhl20, Plekhg3, Rbl1, Elf2, Chmp6, Tfb1m, Rxfp4, Cyp2s1, Ddb1, Pik3c2b,
Fads1, Coq2, Ptp4a2, Map2k6, Cyp4f13, Manbal, Tug1, Pla2g10, Ninj2, E2f8, Ubiad1, Gcm2, Platr26, Tmem91, Rps23-ps1, Trappc12, Arl6ip5, Ahdc1, Vat1l, Cbll1, Zfp976, Psmc3, Chchd1, Sox21, Rpl28,
Ppm1f, Phpt1, Coq3, Aurkaip1, Cfap97, Col6a4, Lrp12, Hexd, Nufip1, Otud4, Ttc7b, Srprb, Mettl18, Dapk1, Las1l, Wdr18, Dennd4b, Epha2, F3, Serbp1, Gm6225, Me2, Rbm43, Cct5, Nt5c3,
Trp53, Manba, Tbc1d2, Top3a, Tufm, Rcor1, Nuf2, Maml1, Mtmr9, Ect2, Tsacc, Larp1, Adat3, Myb, BC002230, F2rl2, Cx3cl1, Gnb2, Ccdc85c, Pias1, Arid1b, Tatdn2, Spink1, H2az2, Dcp1b,
Ubxn7, Immp1l, Ckmt1, Tnrc18, Adgre5, Cyria, Xpnpep1, Ca13, Yae1d1, Rgl1, Map3k7, Nap1l4, Adap1, Galk2, Hsd3b7, Atg101, Sdad1, Ttc39b, 2410137M14Rik, Sntb2, Csrp2, Tbl3, Depdc7, Tfe3, Coro7,
Ndufa2, Aldoa, Cox6c, Hgsnat, Serinc5, Saa2, Mgat4f, Phf11d, Atxn7l1, Zdhhc16, Phlda1, Rpl9, Hax1, Phyhipl, Sys1, Slc4a9, Zmat5, Parp14, Gm2058, St8sia3, Rb1, Dstn, Ldlrad3, Daw1, Gm10240,
Tuba4a, Ralgapb, Thumpd1, Pigv, Hopx, Mrpl13, Mrpl33, Map1a, Meis1, Fgl2, Atf7ip, Akap12, Gdap1, Rnf138, Nol10, Rcn1, Rnf19a, Zfp85, Hspa8, Zfp281, Arb2a, E230029C05Rik, Fcho2, Osbpl9, Synj2,
Supt20, Lztr1, Tmem44, Habp4, BC018507, Golga3, Eppin, Zfp518b, Coq8b, Heatr6, Smc2, Anapc7, Vps25, Mlh3, Dnajc24, Ercc3, Morf4l1, Taf15, Marcks, Fnbp1, Pcdh1, Ctr9, Dlg1, Wdr33, Mylip,
Gstz1, Zic3, Gzf1, Arl15, Tgoln1, Nek3, Pik3c3, Msh6, Vps72, Ppp1r15b, Poc5, Ywhaq, Cwc27, Vma22, Gas5, Nup85, Atp5f1a, Lpo, Epm2aip1, Erbb3, Mlx, 1110038F14Rik, Map3k9, Tcf3, Cbx2,
BC051628, Sparcl1, Cimip6, Dsp, BC048355, Farp2, Srp19, Ltv1, Tnfsfm13, Rpl7, Eif2ak1, Hddc2, Kat7, Grb7, Ksr1, BC022687, Pip5k1a, Htatip2, Idh3b, B130006D01Rik, Trim7, Zfp710, B930059L03Rik, Egln3, Dpm2,
Eya1, Kat2a, Tedc2, Dnase1l3, Smu1, Mcl1, Ark2c, Oxsr1, Adgra3, Cdc5l, Zfp511, Rnf8, Fkbp3, Senp2, Fbxo25, Tmem186, Rps20, Bud13, Taok2, Pdcd5, Gng2, Mat2b, Rasa1, Lbx1, Eno1b,
Prkab1, Nrp2, Mep1b, Idua, Prps1l3, En2, Sowahc, Clic4, Vps54, Arhgap5, Prmt1, Hck, Cemip2, Eif3b, Rpl23, Mrpl38, Etf1, Dclk2, Psma3, Ccdc88c, Nsun7, Pnpo, Mtif3, Dmap1, Spata7,
Pts, Vps50, Vdac1, Fubp3, Prickle2, Tnpo3, Mrpl58, Crnn, Tipin, Ift70a1, Sgce, Phb2, Crebl2, Zfp532, Pcgf1, Arhgef40, Pde6d, Zfp27, 4933412E24Rik, Calhm1, Slc2a7, Tmem154, Zfp35, Derl1, Commd6,
Cavin4, Bmf, Pdlim1, Nyx, Ssr3, Invs, Btbd9, Rnaseh2b, Emc4, Coq5, Kras, Ildr1, Ciao2a, Il17rd, Dctd, Ptpn12, Polr2d, Rraga, Gadd45g, Pex14, Slc44a3, Mrpl27, Tbc1d7, Higd2a, Prpf4b,
Smad6, Bbs12, Cdyl2, Ctdspl, Larp1b, Srgap2, Kif22, Foxred1, Klhdc8a, Tmco5a, Txndc5, Spry1, Snx19, Mideas, Rnaseh1, Rimbp3, Inpp5k, Zmynd12, Bmpr2, Tmc1, Gm5089, Intu, Mpp7, Mir23b, Ifitm3,
Rhbdd1, Mir804, Gripap1, Lrr1, Fntb, Cdc42ep4, Hikeshi, Lrrc49, Tnpo2, Tgif1, Capza1, Plekhd1, Dvl3, Ap3m1, Mtf2, Ctnnb1, Ifngr1, Zfp664, Zfp595, Terf2ip, Dennd2c, Kxd1, Reep4, Mrpl46, Oip5os1,
Tgfbrap1, Rps14, Znrf1, 3930402G23Rik, Zfp72, Ier5l, Myl1, Mms22l, Btg1, Grsf1, Hspb1, Ran, Znhit6, Dnajc19, Snx29, Sult4a1, Prkdc, Rbbp8, Pck1, Podxl, Prr14, Mettl3, Atrip, Mcrs1, Nptxr,
Decr2, Fam50b, Kti12, Tmem132d, Llgl1, Wdtc1, Slc25a32, AI987944, Ucp1, Nr2c2, Ascc3, Atp9a, Med4, Abl1, Rnf114, Lrpprc, Arhgap42, 1700008O03Rik, Fah, Rbm28, Ube2d-ps, Skil, Klhl11, Gja1, Pvt1,
Zw10, Tbl1x, Dyrk1a, Psmb3, Lysmd2, Ddx10, Mctp2, Ccr4, Rpa3, Sulf2, Ndufb7, 2410004B18Rik, Gm829, Lpar5, Etv6, Ntrk2, Sfrp1, Whamm, Cltb, Cfap263, Cd38, Trmt9b, Mme, Cep120, Ccdc89,
Gjb1, Susd2, Ly6g6e, Klhdc9, Omp, Shkbp1, Ocln, Cradd, Slc2a8, Snora78, Adipoq, Zfp213, Thg1l, Bms1, Nek5, Mbip, Atp9b, Ccdc198, Malat1, Slc16a3, Zfc3h1, Micu3, Fbxw2, Rasl11b, Ino80,
Pbk, Tmem40, Lims1, Clk4, H2bl1, Mtcl3, Nipsnap3b, Pan2, 2210417A02Rik, Ciz1, Spin1, Egr1, Pdk3, Fastkd2, Csrnp3, Tcf12, Atf2, Atp11b, Mtmr10, Nr2c1, Arhgap32, Asns, Apol6, Mief2, Rhof,
Ctnnbl1, Atp5mg, Cep15, Or9e1, Gcnt2, Socs3, Selenow, Cpne9, Slc22a23, Nubp1, Znhit3, Adgra2, Tmem167, Ypel2, Map3k8, Gad1, Gmfb, Tgs1, Sf3a1, Sap30bp, Nfe2l3, Rest, Zfp606, Ist1, Tmem222,
Dguok, Trnau1ap, Net1, Abcb1b, Rad54l, Cyp4f17, Spdyaos, Rap1b, Pgap3, Usp28, Rpl23a, Prdx6, Prss52, Tnk2os, Etv5, Lancl1, Ncbp3, LOC664987, Ednrb, Zfp157, Spp1, Fzd10os, Commd2, Lcp2, Etv3,
Fndc3b, Tm9sf4, Mettl15, Washc1, Foxn2, Nup107, 4833420G17Rik, Slc25a20, Zcchc10, Zng1, Wdr54, Tfip11, Dpysl3, Dhh, Kat6a, Zmym4, Pknox2, Lrch1, Wdhd1, Rab21, BC021614, Knl1, Wdr1, BC049762, Trps1,
Itch, Psme1, Gm5148, Rapgef1, Mamdc2, Lamc1, Gpn2, Kdm5a, Aggf1, Otud7b, Hsd17b4, Mrps9, Snx18, Fggy, Dppa5a, Cnih1, Uqcrfs1, Camta2, Zfp607a, Asap3, Thpo, A230056P14Rik, Igsf9b, Hif3a, BC027231,
Lgals9, Nmt1, Samtor, Mtdh, Zcchc24, Traip, Mgat3, Zkscan3, Phc1, Mir9-1, Eif2b3, Sec62, Tiam1, Hdgf, Mtln, Ppp1r7, Polr1f, Abcb8, Vps53, H2AFB1, Terf2, Parpbp, Klhl25, Arhgap27, Pik3cd,
Tmem38b, Lrrc8d, Myof, Kif21b, Slc9a1, Rela, Tln1, Mir582, Usp38, Echdc1, Noxo1, Dync1i2, Cenph, Cyp46a1, Xpo6, Lamtor5, Mir717, Zfp36l1, Tshr, Zfp947, Ngdn, Xrn1, Lasp1, Dennd3, Taf6,
Ppp6c, Erbin, Ubr5, Rpl5, Gjb4, Cdipt, Mcc, Mtpn, Ppp1r21, Bysl, Large1, Cndp2, Nubpl, Snta1, Hhex, Mir365-2, Tmem60, Cfap298, Foxd3, Enox1, Eif5a, Pou4f2, Matn3, Mettl13, Zfp64,
Samd7, BC055324, Igbp1, Ubc, Slc22a12, Rabl2, Fgr, Sfmbt2, Tmem203, Uxt, A530013C23Rik, Rccd1, Nup153, Casq2, Dsn1, Rps27l, Nherf1, Plekhs1, Tbpl1, Rpl7l1, Zfp169, Pigm, Ireb2, Stk38, Tbc1d1,
Pign, 1810030O07Rik, Foxf2, Spaca9, Trim2, Vangl1, Sdhc, Cds1, Kcnh2, Tlx1, Enpp3, Rc3h1, Cnep1r1, Apoe, Zfp946, Gtf2f1, Zbp1, Nynrin, Pik3r4, ODZ3, Sox2, Tomm6, Psmb7, Adrb1, Fam3d,
Trir, Tmem167b, Dmtn, Gpatch1, Nr2c2ap, Crlf3, Suclg1, Lgals12, Stmp1, Ifit2, Prss54, Rmnd5b, Tut4, Rtf1, Bicd2, Trpm1, Kbtbd6, Ptn, Arl5b, Rai1, Prickle3, Bivm, Cdk12, Klf9, Tesk1,
Git1, Hinfp, Armc3, Zwilch, Cenps, Uso1, A4galt, Nhsl1, Mir199b, Smarcc2, Pisd, Eif3d, Mex3b, Rpl8, Spty2d1, Lurap1, Ngf, Snrnp200, Hspa4l, Ythdc2, Prdm14, LOC100302688, Niban2, Tec, Dhx33,
Gsx1, Wdr37, Adnp, Galnt2, Gtpbp4, Spink4, Insyn1, Fh1, Jmjd7, Pcm1, Jdp2, Ankrd40, Pkd2, Adgrl1, Pou3f1, Lif, Lifr, Fam110b, Mplkipl1, Yipf5, Sf3b3, Atr, Zfp644, Ttc3, Slc26a6, Gpc4,
Eif3h, Dpy30, Fdxacb1, Sertad4, Miso1, Nfatc4, E330013P04Rik, EU599041, Erlin1, Rock2, Spns3, Mthfd2, Arid4a, Slc66a2, Gm7367, Stoml2, Gtf2e2, Gnas, Mir692-1, Alkbh3, Nucb2, Tcea1, Il6st, Cog5, Tcfl5,
Zfp688, Krtcap2, Oaz2, Cfap418, C630043F03Rik, Spen, Tigar, Sall4, Snx12, Cryge, BC048679, Tcim, Med13l, Stk11, Klf2, F2rl1, Pgd, Rpl31, Apol8, Tax1bp3, Rabgap1l, Glt28d2, Rtn4rl1, Cmtm5, Apbb2,
Cnksr3, Irak1, Acsf2, Cyb5d2, Mrto4, Ssu72, Mansc1, Cep112, Trim71, Ppp2r2d, Cd180, Cabp4, Akirin2, Emc7, Chrna9, Zfp26, Ndufb4, Adar, Kpnb1, Rad51ap1, Slc6a20a, Hadha, Gm525, Sass6, Arf6,
Bnip1, Pkdcc, Ptprj, Psmg3, Dock5, Mpzl1, Klhl8, Taldo1, Taf11, Chmp2b, Polr2m, Slc4a11, Traf1, Itprid1, Epas1, Nudc, Casz1, Creb5, Ndufa9, Rbm8a, Runx1t1, ENSMUSG00000074747, Iqgap2, Mir210, Rab39a,
Kctd12, Kiz, Rragb, Lipc

Study: PMID:23239880
